aldehyde oxidase activity
Xenopus tropicalis, Gene Ontology annotations

Catalysis of the reaction: an aldehyde + O2 + H2O = a carboxylate + H2O2 + H+.

Identifier: GO:0004031
Parent terms: is a oxidoreductase activity, acting on the aldehyde or oxo group of donors, oxygen as acceptor
Aspect: molecular function
Evidence codes: IBA biological aspect of ancestor; IEA electronic annotation

Genes annotated directly (3):
- aox1 (aldehyde oxidase 1): enables, IEA; IBA
- aox3 (aldehyde oxidase 3): enables, IEA; IBA
- LOC100495429: enables, IBA
